Organism: Canis lupus familiaris
Source: Gene Ontology annotations
Aspect: biological process
Evidence codes: IBA biological aspect of ancestor; IEA electronic annotation; ISS sequence or structural similarity

Genes annotated directly (3):
- BRIP1 (BRCA1 interacting helicase 1): involved in, IBA; IEA
- FANCD2 (FA complementation group D2): involved in, IBA; IEA
- RAD51 (RAD51 recombinase): involved in, ISS; IEA

Genes annotated directly: involved in, IEA (6):
- BRME1
- DMC1 (DNA meiotic recombinase 1)
- FIGNL1 (fidgetin like 1)
- FIRRM (FIGNL1 interacting regulator of recombination and mitosis)
- ZCWPW1 (zinc finger CW-type and PWWP domain containing 1)
- ZSWIM7 (zinc finger SWIM-type containing 7)

GO term: double-strand break repair involved in meiotic recombination
The repair of double-strand breaks in DNA via homologous and nonhomologous mechanisms to reform a continuous DNA helix that contributes to reciprocal meiotic recombination.
Identifier: GO:1990918
Parent terms: is a double-strand break repair; is a meiotic cell cycle process; part of reciprocal meiotic recombination
